# dAMP biosynthetic process

Organism: Drosophila melanogaster
Source: Gene Ontology annotations
Aspect: biological process
Evidence codes: IEA electronic annotation

The chemical reactions and pathways resulting in the formation of dAMP, deoxyadenosine monophosphate (2'-deoxyadenosine 5'-phosphate).

Genes annotated directly (1):
- dnk (deoxyribonucleoside kinase): involved in, IEA

Identifier: GO:0006170
Synonyms: dAMP anabolism; dAMP biosynthesis; dAMP formation; dAMP synthesis
Parent terms: is a purine deoxyribonucleotide biosynthetic process; is a purine deoxyribonucleoside monophosphate biosynthetic process; is a dAMP metabolic process
